Organism: Homo sapiens
Source: Probes & Drugs

Targets (4):
- CAPN2 (calpain 2): biochemical pActivity 5.38
- PRE2: inhibitor; covalent
- PSMB5 (proteasome 20S subunit beta 5): biochemical pActivity 6.66
- PUP1: inhibitor; covalent

Compound: PD193532
